# TG(20:4(8Z,11Z,14Z,17Z)/18:4(6Z,9Z,12Z,15Z)/20:5(5Z,8Z,11Z,14Z,17Z))

Organism: Homo sapiens
Source: Harmonizome dataset HMDB Metabolites of Enzymes
Set type: metabolite
Association: protein-metabolite associations by manual literature curation
Measurement: association by literature curation

Genes (34):
- CPT1B (carnitine palmitoyltransferase 1B)
- APOA5 (apolipoprotein A5)
- P4HB (prolyl 4-hydroxylase subunit beta)
- LIPG (lipase G, endothelial type)
- PNLIP (pancreatic lipase)
- PNPLA4 (patatin like domain 4, phospholipase and triacylglycerol lipase)
- PNLIPRP1 (pancreatic lipase related protein 1)
- LIPC (lipase C, hepatic type)
- PNLIPRP2 (pancreatic lipase related protein 2 (gene/pseudogene))
- CEL (carboxyl ester lipase)
- CPT2 (carnitine palmitoyltransferase 2)
- MOGAT1 (monoacylglycerol O-acyltransferase 1)
- MGLL (monoglyceride lipase)
- APOE (apolipoprotein E)
- CPT1A (carnitine palmitoyltransferase 1A)
- APOA1 (apolipoprotein A1)
- CD36 (CD36 molecule (CD36 blood group))
- DGAT2 (diacylglycerol O-acyltransferase 2)
- PNPLA3 (patatin like domain 3, 1-acylglycerol-3-phosphate O-acyltransferase)
- MOGAT3 (monoacylglycerol O-acyltransferase 3)
- LIPE (lipase E, hormone sensitive type)
- LIPA (lipase A, lysosomal acid type)
- DGAT1 (diacylglycerol O-acyltransferase 1)
- MTTP (microsomal triglyceride transfer protein)
- APOB (apolipoprotein B)
- SLC27A1 (solute carrier family 27 member 1)
- PLB1 (phospholipase B1)
- CETP (cholesteryl ester transfer protein)
- APOC3 (apolipoprotein C3)
- LPL (lipoprotein lipase)
- LIPF (lipase F, gastric type)
- CES1 (carboxylesterase 1)
- MOGAT2 (monoacylglycerol O-acyltransferase 2)
- APOA4 (apolipoprotein A4)

Link: http://www.hmdb.ca/metabolites/HMDB55657
